GO term: acetyl-CoA C-acetyltransferase activity
Species: Canis lupus familiaris
Database: Gene Ontology annotations
Description: Catalysis of the reaction: 2 acetyl-CoA = CoA + acetoacetyl-CoA.
Identifier: GO:0003985
Parent terms: is a acetyl-CoA C-acyltransferase activity; is a C-acetyltransferase activity
Aspect: molecular function
Evidence codes: IBA biological aspect of ancestor; IEA electronic annotation

Genes annotated directly (2):
- ACAA1 (acetyl-CoA acyltransferase 1): enables, IEA
- HADHB (hydroxyacyl-CoA dehydrogenase trifunctional multienzyme complex subunit beta): enables, IEA

Genes annotated directly: enables, IEA; IBA (4):
- ACAA2 (acetyl-CoA acyltransferase 2)
- ACAT1 (acetyl-CoA acetyltransferase 1)
- ACAT2 (acetyl-CoA acetyltransferase 2)
- LOC481043 (trifunctional enzyme subunit beta, mitochondrial-like)
